Organism: Homo sapiens
Source: GenCC gene-disease validity submissions

Genes (1):
- PI4KA (phosphatidylinositol 4-kinase alpha): supportive (autosomal recessive, Orphanet) PMID:34415310

Disease: gastrointestinal defect and immunodeficiency syndrome
Identifier: MONDO:0030831
